# Primary Hyperoxaluria

Organism: Homo sapiens
Source: Harmonizome dataset DisGeNET Gene-Disease Associations
Set type: disease
Association: gene-disease associations curated from genetic association studies
Measurement: genetic association by data aggregation from genome-wide association and other genetic association studies

OMIM mapping confirmed by DO. [SN]. (Human Disease Ontology, DOID_2977)

Genes (16):
- GRHPR (glyoxylate and hydroxypyruvate reductase)
- AGXT (alanine--glyoxylate aminotransferase)
- KYAT3 (kynurenine aminotransferase 3)
- APRT (adenine phosphoribosyltransferase)
- H6PD (hexose-6-phosphate dehydrogenase/glucose 1-dehydrogenase)
- HAO2 (hydroxyacid oxidase 2)
- HAO1 (hydroxyacid oxidase 1)
- SULT1E1 (sulfotransferase family 1E member 1)
- AGT (angiotensinogen)
- RBMXL1 (RBMX like 1)
- PRODH2 (proline dehydrogenase 2)
- UGDH (UDP-glucose 6-dehydrogenase)
- GLUD1 (glutamate dehydrogenase 1)
- HOGA1 (4-hydroxy-2-oxoglutarate aldolase 1)
- PTS (6-pyruvoyltetrahydropterin synthase)
- CRYL1 (crystallin lambda 1)

Link: https://www.disgenet.org/browser/0/1/0/C0020501
